Set: A673
Species: Homo sapiens
Database: Harmonizome dataset COSMIC Cell Line Gene CNV Profiles
Set type: cell line
Association: gene-cell line associations by copy number variation of gene across cell lines
Measurement: copy number variation by microarray

High copy number (1):
- RCN1 (reticulocalbin 1)

Low copy number (3):
- UGT2B28 (UDP glucuronosyltransferase family 2 member B28)
- CFHR3 (complement factor H related 3)
- CFHR1 (complement factor H related 1)
